Organism: Homo sapiens
Source: DISEASES (Jensen lab), knowledge channel; confidence from 1 to 5

Genes annotated directly (1):
- SLC19A3 (solute carrier family 19 member 3): confidence 5, MedlinePlus

Term: biotin-responsive basal ganglia disease
A basal ganglia disease that is characterized by recurrent subacute encephalopathy, has symptom confusion, has symptom seizure, has symptom ataxia, has symptom dystonia, has symptom supranuclear facial palsy, has symptom external ophthalmoplegia, and has symptom dysphagia.
Identifier: DOID:0050659
Synonyms: BBGD; BBTGD; biotin ganglia disease, biotin-thiamine responsive; biotin-thiamine-responsive basal ganglia disease; BTBGD; encephalopathy, thiamine-responsive
Parent terms: is a basal ganglia disease
